regulation of leukocyte adhesion to arterial endothelial cell
Sus scrofa, Gene Ontology annotations

Any process that modulates the frequency, rate or extent of leukocyte adhesion to arterial endothelial cell.

Identifier: GO:1904997
Parent terms: is a regulation of leukocyte adhesion to vascular endothelial cell
Regulates: regulates leukocyte adhesion to arterial endothelial cell
Child terms with annotated genes: positive regulation of leukocyte adhesion to arterial endothelial cell (4)
Aspect: biological process
Evidence codes: IEA electronic annotation

Genes annotated directly (1):
- ZDHHC21 (zinc finger DHHC-type palmitoyltransferase 21): involved in, IEA

Further genes annotated to more specific terms (4):
ALOX5, EFNB2, TNF, EPHA4
